# SPIC

Organism: Homo sapiens
Source: Harmonizome dataset JASPAR Predicted Human Transcription Factor Targets 2025
Set type: transcription factor
Association: target gene-transcription factor associations predicted using known transcription factor binding site motifs
Measurement: association by computational motif search

Spi-C transcription factor (Spi-1/PU.1 related).  (NCBI Entrez Gene Database, 121599)

Genes (2500):
NME8 HLA-F RNFT2 SPRING1 H4C15 ALDOB H3C7 TYRO3 XPNPEP2 TSPYL2 FAM111A MESP2 SCNN1G HTR3D NEGR1 SLC38A1 ASPHD2 BTN2A2 TIMM17A DENR GALNTL6 TMEM220 VAV1 CD163L1 TRIM26
BCL11B SULT1C4 OR2W1 TGFB2 SIGLEC15 IL36RN PABIR2 ABCB9 TG RORA CD207 RFTN2 LUZP4 PPAN-P2RY11 TOX4 HIP1R CHRNG AGXT2 VGF HOXD3 GEMIN4 CD200 LACTB GRIK5 SLC16A9
NEFM MFSD11 MXD1 HTR3E RSPO3 NXT2 SLC1A3 CLNS1A CEACAM21 MED27 SOS1 NANOS2 CCDC70 PGA4 PGA5 SHOX2 PCDHA2 ADAMTS3 STX7 BEND5 TMSB10 CSRNP3 SLPI HNRNPC UTS2
NAT8 PFN2 KMO MED12 ANKRD66 GSTA3 ARHGAP11A-SCG5 FRMD4A COX7A2 C3AR1 LGALS12 CNOT6 ANTXR1 BRIP1 CDK1 SLC1A4 RXFP3 MINDY1 PRUNE1 PAPPA PARP9 SPPL2A NUDT19 IQCF3 CD200R1
EBF1 PDE4DIP NDUFV2 ZNF780A ORMDL2 DEFB4B XKR7 XKR3 MAB21L2 TTR SENP8 POLR3C OR6C76 OR2A4 CPEB4 SLC6A1 GTF3C3 CDH19 TTC36 FMNL1 AKNA SUMO4 CT45A8 CD1E SPATA17
CNTNAP1 UBE2U ZNF561 IRAK3 CDH15 B4GALT5 TEKT1 PTP4A1 MMP27 ARHGAP11B PCYOX1 EIF3F NRSN2 THG1L H2AC11 PDE4D LILRB4 ENPP6 PDCD1LG2 SPDYE8 OR2A14 CPLX2 GYPE HLA-DOA KLHDC1
FILIP1 LALBA AIFM2 SEMA3F ALAS2 NTS SCARB2 SPIRE2 OR4D9 PCDHB10 OR52A1 TCEAL2 FAM177B OR1D5 SIRPG TARM1 GPR63 NVL PGM2L1 LRRC66 BPNT1 PPIAL4E XRCC4 CEP128 AZIN2
FNDC3B ENO4 VAMP7 SF3B4 FSIP2 CD36 CSNK2A2IP DPM3 PRDM11 MOGAT2 CLEC1B SERPINE3 PINX1 ZNF609 ZNF574 ZP4 CDH24 REXO2 GTF2IRD2B CCNI PLPP6 FCGR2B RFWD3 PLEKHA3 CIROZ
COMMD3-BMI1 TLR1 TLR6 GAD1 SHBG CHD3 RNF115 OR1L8 KRTAP5-11 GALNT15 ZNF654 SPINK13 GPR83 CDHR3 ATXN7L1 CPNE1 MTMR9 SARNP SIGLEC1 STOML3 ELOF1 CFAP276 RAB43 TLR7 PCDH15
MARK1 PRL ADAMTS19 OR10C1 GABBR1 CENPW UNC80 MYF6 SHOX SP8 SSR1 PABIR3 HNRNPH2 RRN3 ARTN SLAMF8 PCDHB7 SSR4 PRKAG3 ZNF705B ATP13A4 MPLKIP SLC5A9 TERB2 P2RY14
PRR32 KHDC3L GHDC A2M SLC26A11 CCL23 CSE1L SCUBE3 ATP6V1B2 MAPRE2 ERC2 NOPCHAP1 ZNF541 TMC1 ASCL4 TSHZ3 LSM12 PFKM PPIAL4C OR2AE1 POLR2H H3C13 ZBP1 PDHA2 TCEAL7
GABRA6 CUL1 CCN4 PIK3C3 ABHD16B PGAP1 FA2H MAPRE3 MYF5 IL1B S100A8 OR51I1 MPZ ZFPM1 NECTIN4 LRRC4C TOM1L1 FAM110A PCDHA6 ACAP2 RNASE2 UBAP2 NPEPPS PRKCA OR13C9
TTF2 SYTL2 CSNK2A2 RPE ATL1 TASL HDAC2 WDR89 PCDHGA1 SIX3 PTRH1 DACH1 BAAT ZSCAN18 STIMATE-MUSTN1 GDE1 ZNF396 CLPTM1 TRMT44 ATP10B EYA3 EIF4G2 ADAM20 TUSC3 ZC3HAV1
DGKZ PBK L1TD1 SPATA18 NME7 BLZF1 FCGR2C CRKL OR5K3 THAP9 PI15 TEX12 PTPRC SVOPL SERPINB13 ACKR4 RUNX2 NTAN1 AGGF1 GABRP CCDC182 CT45A7 STAP1 MPHOSPH10 MCEE
TEKTL1 PTPMT1 PRDX5 DBF4B GSX1 GZMA FOXI1 RBM41 LSM5 AVL9 PPP3R2 LIF ZNF136 EMX2 OR4C45 ERAP2 SLC37A3 TGFBR2 TIRAP PDE8B SMOX PCDHB15 FEZ2 CCDC83 PTMS
ALPK1 DBT HINFP ADAT1 TOPBP1 RNF169 SFTPA2 ZNF780B PTHLH RPS4Y2 PTPRU SEC31A ANO7 CACNA1C HOMEZ VTA1 TNFRSF9 GNG8 KDM8 GAP43 NUBP2 RAB21 NMUR2 ZNF391 GPR101
AREG COL14A1 POC1B-GALNT4 MRPS18C RBP7 ENPP5 CAPN11 IL22 CATSPER2 FAM216A NUTM2G PRR23E OR2I1 LINC02893 RGS8 SLC23A1 CARD16 FOXD4L3 WDR35 SMIM24 HTR2A UFL1 LMAN1 OSTN CLDN2
OAZ2 ZFHX3 RELL1 ARMCX4 TMBIM6 SMAD4 AMBRA1 RNF138 PTGES3L-AARSD1 PTGES3L RUNDC1 STK38 APOM MX1 MC2R CFAP73 CDH10 DMTF1 CAPN13 PPDPFL TET2 IQCF2 SLC26A7 CPHXL OR1S2
CSF2RA CYP7A1 GDF6 IRX5 BABAM1 TNFRSF10B LYZ OR51B2 MICU1 CDR2 SNAP23 ZNF106 RHOF EPCIP SF3B5 SPATA31A3 LASP1 OR10G2 TFAP2D IL37 OR7D2 ANGPTL5 POLR2J3 POLK TNK1
IZUMO1 MTFMT ZNF596 AGMO UGGT1 PIP5K1B OGFOD1 NODAL TACR1 SMTN EN1 AMACR OR11H2 ST6GALNAC5 GPR34 SPAG11A SMR3A PARP8 NTM TGIF2 SIRPB1 EIF3D DPP6 PPP1R12C GIMAP6
PDE6H COPS3 GZF1 OR1E2 LIN7A TRIB3 TLR4 TRAPPC9 CDC50A TREML1 MPP2 SDR42E2 KCNAB2 ZNF521 TIGD1 EIF4E2 MRAP2 TGIF2LX OR2M7 PFKFB2 PGLYRP2 OR51V1 ADGRF1 TGIF2LY STPG4
LCE7A PRXL2C OR5D14 CCDC13 DUSP22 E2F6 DUSP28 ZWINT DCAF8L2 TENM3 SUMF2 SRGN OR51A7 P2RY6 IL33R IL18R1 DCTN5 PALB2 RRH GAPVD1 MTHFD2 ZNF525 UQCRB FYCO1 CSDE1
ERICH2 OR56A5 MT1HL1 OTOR FAM32A CYSLTR2 IPO8 CHCHD5 TTLL6 SPATA31G1 OR5W2 OR2T10 MINDY4B NME9 EIF1AD ZNF366 NKX2-2 TCP11X2 SUGCT STAB2 ACP4 ZNF93 RAB10 TMA16 TAS2R19
PPIAL4A FRZB PGA3 NCF1 ZNF518A FIP1L1 ZSCAN9 OR1F1 ZNF813 ABCA13 MAGEB1 OR11H7 SNAI2 OR10W1 NUMB TTBK1 OR2T34 LAG3 STIMATE PLD3 ARID3C MMP12 APOBEC3F C4BPA CAPNS2
VN1R1 TRIM49C TCEAL1 TSLP LTBP1 STARD6 FOXD4L1 FBXO38 LANCL2 REP15 NPAS3 TBXAS1 OR9G4 RABGAP1 NANOS3 ACSM4 BCL6 GRPEL1 PCDHA10 KRTAP4-11 ID3 DNAH5 STK4 TMT1A NFATC2
FOXF2 SLC43A1 MYH11 GABRG1 ZNF384 ZNF90 SLC25A15 LHFPL3 ZNF883 METTL25B TAF2 OR5F1 STK24 DDX25 PNKD TXNDC2 ZNF488 FAXDC2 TRIM64C CASP5 PEX5 ENO3 NKAPL LRRC63 TAL2
MMP25 CD177 MSANTD3 LIN52 PCDHA7 PCDH20 OR2C3 DSPP KLRK1 MTARC2 PAAF1 RIPOR2 RNF144B ARMC3 PCDH10 PPARG TMEM35A GTF2I NCK2 CDK16 MEST NEDD9 GOLM2 MYOF COMMD3
CRYGS OR51I2 IL17RD GTSF1 GPR31 OR51M1 YJU2 SHISA7 MARVELD1 SLC35D4 RPS6KC1 MRPS18A IGSF6 TTC39C MISP3 GPATCH8 IQUB DUS4L COL5A2 FMO4 OR5P3 HRH2 BICC1 CPO KCNMB3
OR12D2 ASCL1 RPL39L ELAVL2 METTL14 KRT12 OR51L1 TIA1 ABCA6 FBXL7 ABHD16A FPGT-TNNI3K KRTAP20-2 DIRAS2 MBNL2 TRIM49D2 SMG7 GPATCH11 TAX1BP1 ADCY10 SLC36A2 HINT3 FAM234B PIGW NT5M
NLRP10 MDGA2 IL25 OSBPL11 SEC24D RBM17 SYNPO2 WNK3 ZNF808 RNASE3 GKN1 OR7G3 WBP1L VRK1 TIMM8A THBS1 RBM12B OR5P2 TMT1B JPH3 NEBL BLVRA ALDH6A1 CREB3L3 PCDHB11
HECTD2 ANKRD45 NIT2 COG2 POLR1D ZMIZ2 IFNA7 SCML4 TMEM106A KRTAP11-1 TXLNB CR2 PDHX NCOA3 TIMM44 SUCLG2 RAMP2 MED28 OR4B1 F5 RASSF3 ELAPOR1 HSP90B1 MEIS2 CBLL1
ATP6V1G3 ELMO2 KIF4A FASLG TAFA3 ATXN1L ZNF217 MMP13 IDNK TPBG FCRL1 DAZAP2 MAPT GIMAP5 RNF43 MARCHF4 DHX29 RALGAPA2 SPACA5B ENO2 DEFB115 OR6B2 TMPRSS3 DCDC1 USF2
PDXDC1 ERGIC3 OR2AJ1 ECSCR UXT KRT7 MAGEB3 MSRB2 FLG2 SERPINE1 OGA ARPC4-TTLL3 SEL1L FERRY3 OR2M3 GAPDHS COMMD5 FOXD4L4 ZNF212 PCYOX1L OAZ3 SLC39A6 SMR3B ATP5PB PCDH17
SMC4 CREB3L2 HERC4 VSTM2A IL27 AADACL3 TRIM68 IDS ZDHHC5 CHORDC1 PCDHB14 MYH10 CFH JCHAIN HSPA12A ACTR6 RPS6 SSBP1 PLGLB1 SPDL1 OR13C3 GBA3 SCGB3A2 RPS27A CEP44
SOX30 MAGED4 PAPOLA RAP1A ADM POU2F1 OR56B2 CALB1 PCDHA9 EDARADD HTR3B PRPSAP2 CALHM5 ZNF547 YWHAG SETX ZNF22 NPY KRTAP5-2 PKHD1L1 SPRR2E TSPY10 TNN PLD4 CABYR
RPS17 VWA2 LRP10 PHKB DCLRE1B DUXB OR4N4 OR4N4C ZNF484 GTF2A2 H2BC12 F9 CARD6 GPR161 OR52K1 MYL4 PRMT8 OR5J2 BCCIP TXNIP OR8D1 CLCA1 TRIM39-RPP21 CECR2 USF1
TAS2R50 ZNF3 AIF1 USP4 CELF2 SPRED2 SEC14L3 FOXA1 ENOX2 FCRL5 LOC107985101 SEMA6D ZNF586 IL13RA2 ADGRE3 WFDC10A LINC02762 PSMC1 LGALS9C LCE3C PRDX1 FCRLB TMPRSS4 ABRAXAS1 SLC22A9
TUBG2 ICE2 L3MBTL1 SLC45A4 OR10H5 GORAB PRPF3 YY1 IGF2BP3 OR12D3 OR2AP1 TRPC4AP TAS2R43 ZNF564 KCNJ6 BSPRY STRIP1 TSPO2 OR6C1 NR2F1 PPRC1 TAS2R39 SIRAL2 STEAP4 HERC3
GAPT CD1C HAPLN4 RAB12 SH3BGRL RIMBP2 SPHK1 ARF4 TCEAL9 SDC2 KRTAP6-2 ARHGAP1 PDS5B RNASE6 S100A9 SLK CHI3L2 ZNF705A OR4C3 LINS1 RBAK-RBAKDN GNL3 DNAJC19 S100B SLC6A13
EED RBMXL2 ZBBX ITM2C PCDHGB7 OR52I1 SETD1B PPP1R2 SNRNP25 PNISR ASS1 ARHGEF9 MBD3L5 SERPINI2 VAX1 RPTN OR52N5 PCDHA4 BMS1 PSMD7 SLC35A3 TRIM31 PCDHA8 IRAK4 CHST9
NAPG SCGB1A1 DERL3 DHX38 PRR16 BLNK CD163 KCTD15 L3MBTL3 ZP2 PLA1A CCT2 NDUFA12 GLIPR1L1 VASH2 RMND5B DZIP3 HHIPL1 FABP9 VCF1 EPB41 HMG20A EBLN1 OR4N2 RFC3
BAIAP2L1 CACNA1A NUDT21 OR1E1 COX20 ADAMTS14 ABLIM3 NABP1 RFPL4B SNRNP27 EGFL7 OR10A5 OR10Z1 NR4A1 TRIM49B MRPL24 CD160 RPS4X TAAR5 OR10A3 UBA6 NKTR ROBO4 H2AB1 H2AB2
OTOGL MCL1 LRRC53 OR7G1 CASP12 ANKRD37 AGTR2 ST14 PI16 WDR41 ANKRD44 CYTH2 RBCK1 ATXN7L2 MNDA PDCD4 TAAR2 MEF2C TYRP1 ARMCX1 CLEC19A HMGCR RNASE11 HLA-DRB5 TAS2R31
NAA38 PUS3 CCR2 KNTC1 DEPDC5 PPP1R18 PDE7B SOCS4 NUPR1 ZNF253 GRPR ZNF317 PIGF GRWD1 EPHX3 SUCO ITGB6 KRTAP5-7 KLK10 LCE1E RPL29 XCL2 NCBP1 SLCO1C1 ASXL1
CHAMP1 OR4C12 ANKDD1B RAB27B PPP4C CSTA ERICH6B SELPLG SESN2 ITLN2 H2AL3 SERPINH1 HLA-DPA1 MYCBP2 OPN1LW ANGPTL7 COX8C SASS6 PTH2R EPHA5 TAS2R42 CYP4Z1 ANO2 SSR3 MKS1
HOXD1 TLE3 RSPRY1 PSME3IP1 BCLAF1 UBE2D2 ZNG1B EMSY GATM AFG2B OR7E24 GALP KAT8 NBDY DIDO1 LPIN3 KCNIP3 CD33 KTN1 HOXB8 GOT1L1 TCF7L2 KRTAP4-8 WDR5 FMC1-LUC7L2
BIVM-ERCC5 BIVM POGLUT2 RPL36AL MRGPRD GPC6 PFKFB1 BHLHE41 PUS7L DNPEP INTS2 OLFML1 TRAM1L1 FOXQ1 CGGBP1 WFIKKN2 EPCAM NUDCD1 LMAN2L GLYAT MS4A6E A4GNT ATOH7 PHOX2A HNRNPAB
OR1D2 OR4K17 ZNF19 TMEM106B KLHL3 SMIM12 TMEM164 ZNF483 MRFAP1 AOX1 HMGB1 OPN5 SKIL PHLDB3 CHST7 MLNR CRYGD SCYGR6 IFI16 ZFYVE27 SPAG11B TTC29 UBE2L5 GCNT1 LEUTX
GLRA3 SECTM1 ZNF486 PLPPR4 RILPL2 ECM1 RCAN1 ARRDC2 DCPS DUT RGS18 F12 MICU3 LOC102724023 PCDHGA12 GLYATL2 FSBP CEP83 AUH HSD11B1 C1QTNF3 CCL15 FGF1 SPAM1 HDAC1
HAUS6 DUS4L-BCAP29 TMEM144 TRIM55 OR6A2 SAGE1 TCP1 HEPACAM2 AVEN KPLCE CCR5AS HLA-DRB1 TOM1L2 COQ8A KRT8 PJA1 GPR85 GUCY2D YWHAQ CHD8 VBP1 NDUFAB1 ERVW-1 SPRY3 CD300A
NUS1 SLC39A8 MCTS2 NECAP1 SPATA31C2 HYPK TBC1D19 HNRNPA3 LDB2 OR5B21 RPL31 BBS2 HEPHL1 RGL4 SLC18A1 THBS2 REPIN1 CALN1 SINHCAF IL6ST HEATR5B ZNF175 OLFML2A CA10 SPHKAP
SAA2-SAA4 SAA2 GOLGA6L7 MRLN CNTF CT83 NMI MOSPD3 ENTPD3 SKAP1 TMEM126B OR4D1 OR4L1 DEUP1 CYP8B1 IL12B CXCR1 LOXL3 CALR3 TNFAIP2 FAT4 RPL35A HELLS CWC22 CCNYL1
RPL30 GSG1 SLC3A2 GPR174 TOX KRTAP23-1 PRH2 IKBKB MYH2 KRTAP4-12 GCGR OSGEPL1 CCDC60 PHF5A PDAP1 BUD31 NOL6 OR13C2 WSB2 PPT2 HTR3C MUC15 ETF1 GARNL3 SLC16A7
SERTM2 CNGA2 B3GNT3 TOB2 OR56A4 OR52K2 PDCD2 LGALS7B PSME1 NEIL1 PTK2 DMRTA1 TRHDE MUC22 PAH N4BP2L2 ASIC2 NPNT PCDHGB1 TCEAL6 ZNF841 ZNF432 IL26 FASTKD3 MAGI2
ZFP1 EIF3C TMEM167A GOLPH3 SLC24A5 DPM1 MOCS3 UST BCL2L2-PABPN1 SPRY1 CXCL10 ADGRA2 GSTK1 STIM1 ABI2 SLC39A1 IFNA16 MRPL15 SCAP CACNB4 ICAM3 KLHL10 ZNF579 PIKFYVE RIPK2
EVA1A NCEH1 FRAS1 SIN3B POTEB3 NR1D2 XPO7 HSD3B2 IL20RB PCDHA3 CHIA SEMA3E ZNF852 RRP8 ILK SERPINC1 DYNC2H1 ADGRL3 TRAPPC14 RCN3 WNT2B OTX2 ROM1 LAMTOR1 BAG4
KRTAP1-3 SLITRK1 RNF216 PRKD2 FEM1C ZNF638 OR1J1 DEFB128 OR5M1 YKT6 TMEM35B UNC45A OR8B4 ATAT1 ATP6V0B GOLGA8G LRCH4 TMEM174 BCL2 HSPA8 DOCK11 SCN7A CIBAR1 GANC TTI2
TMEM126A ZNF474 ZNF475 PPP3CC NOTCH2 TRIM6-TRIM34 LPA UTP3 BANP SERPINB8 ATIC UBL7 RAB19 ATP1A3 RBL1 LIAT1 SH2D3C OR9G9 RAD51AP1 MTRF1 SOX2 OR5AP2 EHD1 FAM3B ANKS4B
FAM9B BTLA PDZRN3 TFPI PTPRF MTREX OR52E6 MOG ZNF225 FGF14 AGFG1 PNLIPRP1 UTY ERBIN BCL2L14 GTF2B RCSD1 ELP2 NBPF12 PLEKHA1 NICN1 ZMYND11 HERC2 PRMT6 TFDP2
NAA16 UGT3A2 PSMD14 NR4A2 MMGT1 SLC9A7 OR6K2 ARL10 QKI MYL1 BAZ1A COQ7 TMEM102 EEF1AKMT4-ECE2 PRAMEF9 TRIM60 CCDC116 SP100 ZRANB2 USP37 RPF1 CCDC181 TRIM10 GP2 FABP2
NEK10 PGCKA1 ZIM3 RNASE9 TMOD4 SLCO2B1 EXD1 RASSF9 LRRN4CL PCDHGA5 MINDY3 CD38 CEMIP2 RHOXF1 OR4S2 SAA4 MCEMP1 ARHGAP10 SLC16A4 GPR52 HIGD2A C2CD4A HARBI1 LAPTM5 KRTAP26-1
UGT2A1 INSL4 CDKL3 TP63 DSCAM MARCHF11 TM4SF4 MAP3K7 FMNL3 ATF6 TP53RK WNT9A KLRC2 CYSTM1 HOXB3 CALU CRY2 SLC44A5 TRAF1 OR4X1 TARP FOXE3 NLRP1 LRRC3B NME1-NME2
BCL11A RNF146 MAGED2 LAMTOR4 LRIT1 H2AZ1 ZNF546 MSANTD3-TMEFF1 INTS10 VPS72 GJB4 PLK1 TRPA1 PLEKHJ1 ULK4 SPINK5 GRM3 MINK1 TOMM7 DYNLRB2 HTATSF1 PRPS1L1 NFKBIZ LIFR TIAL1
FDCSP STAU1 PRR14 FGF20 OR10AC1 RBMS2 CORO7-PAM16 DNAJC24 RUNDC3A PGPEP1 UBN2 PSEN2 SLC39A13-AS1 HAVCR2 ITK HMGN2 ARMCX5-GPRASP2 NTRK1 MPEG1 DCAKD DEFB112 TMEM94 CNTNAP3B ZC3H14 CCNY
MYBPC1 IL6 RINL CHRDL2 RBL2 CDKN2C EFCAB7 DNALI1 SMPD1 JPH2 FAM20B LRRC4B SLC17A4 TMLHE PANK3 TAS2R7 EPHX1 OCIAD1 CIRBP PRAMEF8 BARD1 ZNF763 DSE ZNF439 ADAM21
SYNJ2BP SYNJ2BP-COX16 DDIT4 ERBB2 HS1BP3 MOGAT3 RPP38 DESI2 CD19 GPATCH2 POLR1H GPR42 LGALS3 ZNF727 VPS13C IL2 FRMD1 GALNT3 FXYD3 CFLAR ZFP30 TSHZ2 VSTM4 ATOH1 CCDC146
RPL5 POLR3GL ANKRD34A CNPY4 PRRX1 AKR1C1 EXOSC8 RASGEF1B SLC8A2 ZNF155 SNRNP200 ZMAT2 XAGE1A LOXL1 LRP12 CCNB1 CCL5 SF3B1 ERP27 ALG10B MED23 ENPP3 PARP10 IWS1 RNF111
ARHGAP27 PRELP ALPK3 LIPC CHST11 TGM3 SMARCA5 NOP16 RANBP17 OR4C5 CA5A PABPC1 UGT2B10 POLR1B GXYLT2 PLA2G4A LY75-CD302 FUT6 IFRD1 UNC5D PCDHGA4 ADH1B SSU72 APOL3 DOCK2
SMIM8 MAN2A1 FCSK UGT2B28 KPRP OR7A17 ALOX5AP FOXRED1 PLAC1 CD1B UQCRC2 ANKRD22 DIAPH1 HS3ST4 PPFIBP1 OTUD1 TRMU PIK3R3 SGPP1 AHNAK THUMPD3 SRGAP2 DNM3 CCDC66 BLM
PRTN3 TAS2R46 HJV TRIM50 FKBP6 RAB5C CTSZ SLC2A12 ZFP36 NUP155 HILPDA PGBD4 SLC25A32 CORO1B EMC7 SPEM3 OR8K5 SCGB1D4 OR10S1 SLC43A3 NDUFA2 TRIM74 UNC5C ATN1 TNFSF10
ZKSCAN5 SNX7 CEACAM5 DET1 LCE3B GPA33 MPG SCG2 COL4A2 EBF4 ZNF512 CIB3 STPG2 CKS1B GPR19 ASB4 CMC4 MATN4 RPL41 COL26A1 NSRP1 SLC35F5 TMEM233 TCF23 PICALM
TNR LRRC2 SELENOP MAP4K5 SPACA3 MSX1 SCCPDH LAYN KBTBD11 OR2B6 ALDH1L1 ATCAY PRDM13 NPBWR1 PTPN9 C1QB UQCC3 MLPH BCHE SIAH1 SYT1 UBAC1 OR4F29 OR4F16 CD37
SEC61A2 MGST1 PPP4R4 TTL OXLD1 CCDC137 RABL6 INTS6 CYSLTR1 OR6X1 KRTAP10-11 B3GALT1 SNX21 TNNC2 PARL PDCD2L WAPL FAM170A CARMIL1 SMARCAL1 CHRM5 CTSC SERPINA9 COMMD2 ADGRB3
RPTOR PPIH MESD DKK2 CNOT4 CD180 CR1 TTF1 XAGE2 GSTA4 PIP4K2A RUFY1 DIPK2B NCF4 UBXN7 B3GNT5 OR6C70 PMPCA ENTR1 APOBEC3B DGKA MARS1 EPHA3 AMY1B ANXA5
ST8SIA4 FAM216B SNX12 DNAJC13 OBI1 SPINT4 SCGB2A2 SHC1 ADAM30 COA6 ATP2B4 FAM24B TNNI1 PALD1 ZNF845 ZNF333 SMIM36 MAB21L3 NOTO LCE4A HSDL2 PECR MB21D2 FPR1 FASN
HEPN1 TSSK4 URB1 RHOXF2 SLC22A4 TRIP11 OCSTAMP CIP2A LRRC8C-DT ZNRF3 MRPS21 MYLK4 DCAF4L1 F2RL1 MYLK3 FUS ZBTB7B NKX6-1 RSRC2 BTG1 PIGU TMC2 ELP5 BARHL2 ACYP1
ETNK1 GHRH TSPAN8 CTSL CLPSL2 MYL12B UNC13C SLC35F6 CENPA OR51S1 SPAG1 RESP18 TNKS RBM8A SCIN RFX4 PLGLB2 CNTD1 LMF2 COA3 SMIM26 PANK2 CNTN6 IL4I1 FTHL17
R3HCC1L NAPEPLD BBIP1 GIMAP2 METTL6 KCNG4 BPGM GPRC5D SNN SLC17A8 BPIFA1 SUN5 ARHGAP31 FBXO43 SH3YL1 C1GALT1C1 E2F4 TBCA APOA2 CHMP1B POU4F3 SPINT1 NBEA IFNA1 CCDC163
LPL ADRB3 SHCBP1 MYL12A SPATA2 IHO1 ZNF350 COL3A1 EOGT GLIPR1 ETS1 NUBPL ITPKB CSRP1 OR8K3 KCMF1 S1PR3 AGAP9 TMPRSS11D EHF IFT74 ANTXR2 PSTPIP1 TRMT1L GSTM1
GSTM5 SPDYE11 SPDYE12 IP6K1 NOSTRIN PAFAH1B2 ERCC1 TMEM107 ETNK2 ANGPTL3 RETNLB UCK2 TMCO1 IL18RAP ATF6B ZNF646 ZNF668 CERS4 BAG2 P2RY12 LIAS RPL9 SPINK6 PCDHGB4 GPR88
TBCK ZNF100 EPS8L2 GYPB ZNF266 ITFG1 RGS1 PRPS2 PCDH12 OPN1SW CYP4F22 XPC FOLR2 CLDN12 GIT2 DLC1 UTP18 TUT1 VLDLR OR2D2 CTC1 AKR1C4 TBC1D2 UPK3BL1 RPS21-DT
TRUB1 PIGT PHF8 PKIA CYB5R4 ZNF567 SSX1 PLIN1 TBX3 TDRD5 OR13C5 PCDHGB3 GPR55 APOBEC3D APOBEC3G GHSR CARD18 ARHGEF1 ARRDC4 GPR149 SCG5 OR4A47 COL24A1 IFNK MLST8
TRIM21 TNRC6B BRD2 RNF41 DDOST MPHOSPH6 IL2RG PHPT1 SLC52A1 LMO7 DPF3 IFITM2 DSG4 SOX4 MYO7A CYP27A1 DPEP2NB CENPK PPWD1 CPB2 TTI1 RPRD1B SLC39A2 COG5 NIM1K
POU2AF3 GPSM2 ABCG2 SGK3 SLC9A9 OGFRL1 TGM4 A2ML1 VRTN ABCD4 HNRNPCL4 SFRP1 LYPLA1 RSL24D1 LYPD4 OTP PLK4 RASSF8 MST1R ZNF99 AFF3 MMP19 CYP2C8 OR9H1 HAUS5
SRP19 ZNF45 NIPAL1 R3HDM1 GRAMD1A NPHP3 ST3GAL3 BROX RNF103-CHMP3 FGF16 SIRT1 COLEC12 ADAMTS6 SOAT2 TAAR1 OR10AD1 COLQ SMIM10L1 ZSCAN2 PCDHB3 ANTXRL ELK4 COL10A1 ZFTRAF1 CIITA
STPG1 ANKRD40CL PCDHB13 PLRG1 TAF11L14 TSBP1 OSTC CD63 SLC7A6OS PRMT7 CPNE2 NXPH3 RPS14 ITGA4 CREB3L4 BAZ2A BCO2 TEK ST18 PCDHB5 GRIN2B HSFX4 PPBP TAGAP CYP2B6
ACTG2 CCDC191 LRRC1 CDHR1 POU4F1 TMPPE GLB1 COG8 RHEX PPP3R1 MTRFR ZSCAN5A LIPI GKN2 SETDB2 SMIM15 CACNA2D4 PDZD11 NDUFAF5 CPAMD8 AP4S1 GOLGA6L10 GOLGA8B STARD3NL SMIM31
CCL20 LIPN DNAJC5B TESK2 RAB1A OR7A5 CSTPP1 NPM3 TOMM5 SSPN CYP24A1 NMBR OR8D2 TSHR TCHH FRMPD4 ETV4 FAM237B SPNS1 NEU4 CDYL MCM10 LUC7L2 TRMT112 CRYL1
TRIM15 KRTAP21-1 DNAI2 IFNA8 NUTM1 SDR9C7 FKBP14 TDO2 RIT2 COL6A3 NSUN3 HNRNPA0 FASTKD5 SYNGR1 COG7 TPBGL MAFF CPB1 KCNMA1 TEX47 COMT LIPM CLINT1 ZBED6 ZC3H11A
ARMCX3 CASP4 RNF150 OR5M10 MAGI1 YY2 EPN2 POMP GJA10 RBM42 ARF6 HECW1 TM2D3 ELAPOR2 ZFP91 OR52L1 MOB1A LAMP5 MS4A12 CDRT4 ZCCHC18 RAB32 RFX5 FAM153A RYK
ZNF385A DEFB4A ZNF836 ATRNL1 LSMEM1 GOLT1A KCND2 PSMA4 RIC8B ATF5 CDH13 C1QA ITGB4 GLMN ZC3H12D COMMD8 MRPL1 PAPOLG KERA LACTBL1 CWF19L1 OR51B4 ADRA1A TGM7 RDH16
ARHGEF10L OR52H1 NUP98 PGAP2 FNDC7 NAT16 RAB5A TMEM138 SH3D19 SLC25A38 LPXN SF3A2 LIMS3 LELP1 LIMD1 PDYN SRD5A2 SH3TC2 CLEC11A PIGL FMR1 OR5K1 PRDX3 SCFD2 CCDC169-SOHLH2
ASCC1 CCDC33 MCMDC2 AMER3 TEX19 EAF1 MRO ADGRG6 PAQR3 PIGA ATP9B OR2J2 ORC6 NR2C2 PMEL TRAPPC2L ZNF251 PCDHA1 NUDT15 UGT2B15 CNEP1R1 BHMT TFIP11 CLDN24 UPK1B
PCDHGC5 AP1G2 ZMPSTE24 CATSPER1 MKRN2 RBBP9 VWA3A OR2T5 WNT8A RPS27 AKIRIN1 SMIM42 PATE4 SERPINA7 KRTAP19-7 ARID2 TRAF5 LPP PPP1CB RPP30 SLC22A17 SYT12 OR5H14 LPGAT1 POLR2K
HIF1AN TRMT11 RMDN2 DUSP14 DDHD2 TDRKH GOLGA6L22 GOLGA6L25 CERT1 MARK4 PF4 ZNF189 HLA-DRB3 PCM1 CD48 RBM7 OR52E4 BUB1B ITGA2 SND1 TBXT IGFN1 SMIM10L2B PLEKHB1 THOC3
ZNF501 LOC101928965 SPATA6 RNF135 JPT1 NPY4R2 FAM187A AHR ZNF354A DCAF12 DNAJC28 GLYATL3 ATOSA TSLIG1 RBBP4 MSMO1 ANKRD17 PRR14L ARL5C CALHM4 OR2T7 IL3RA AK2 BZW2 PSMA8
CMTR1 C1QBP INVS OR2AG2 BCAT1 ERH LIMA1 ACTR3 PDCL GABRA3 GJA9 ACSBG2 DERL1 TRNT1 KRTAP5-10 OR9Q2 LAMB3 OR52B2 GPR39 ZBTB44 PIGV EBAG9 OR8G5 PTPRZ1 RTL4
IL17F LIN9 TOMT SCNN1B STK38L CGNL1 CRCP EPG5 FOLH1 LMNB2 ALG1L2 MAS1L KRTAP20-3 KCND1 PIGH POP5 APCDD1 ZNF549 RPS21 RANBP6 GMIP PLET1 ARPP19 CNTN5 SKAP2
NTNG2 TSHZ1 YPEL4 CFP GRIP2 ENY2 FBXO4 GFY IQCF5 CPM FGL2 OR4M2B PEDS1 APOL5 PCDHB2 TTLL13 IVL LRAT USF3 ADH1A MMP28 ZNF280D RXFP1 ALPP TYW1B
ZBTB5 TRMT9B DENND1C PDZD7 LTN1 GSR CYYR1 NPRL3 PSMB9 CLPP AARD OR52B4 TXN2 ECT2 ZNF169 SSTR3 TUBA8 OTX1 TAF6 GBE1 CASR CHRM1 CFAP70 PHLDB1 PAGE2

Link: https://ncbi.nlm.nih.gov/gene/121599
